GO term: negative regulation of sarcomere organization
Species: Rattus norvegicus
Database: Gene Ontology annotations
Description: Any process that decreases the rate, frequency or extent of myofibril assembly by organization of muscle actomyosin into sarcomeres. The sarcomere is the repeating unit of a myofibril in a muscle cell, composed of an array of overlapping thick and thin filaments between two adjacent Z discs.
Identifier: GO:0060299
Synonyms: negative regulation of sarcomere organisation
Parent terms: is a negative regulation of cell development; is a negative regulation of cytoskeleton organization; is a regulation of sarcomere organization; is a negative regulation of organelle assembly; is a negative regulation of supramolecular fiber organization
Regulates: negatively regulates sarcomere organization
Aspect: biological process
Evidence codes: IDA direct assay; IEA electronic annotation; IMP mutant phenotype; ISO sequence orthology

Genes annotated directly (3):
- Cav3 (caveolin 3): involved in, IEA; ISO
- Mfn2 (mitofusin 2): involved in, IMP PMID:24777478
- Mir20a (microRNA 20a): involved in, IDA (occurs in neonate stage) PMID:24236097
